microRNA set: VASH2
Species: Homo sapiens
Database: miEAA, miRTarBase mature

microRNAs (8):
hsa-miR-6734-3p, hsa-miR-6868-3p, hsa-miR-192-5p, hsa-miR-337-3p, hsa-miR-215-5p, hsa-miR-21-5p, hsa-miR-3667-3p, hsa-miR-202-5p
